Olfactory ensheathing glia, Brain
Mus musculus, CellMarker 2.0

Cell Ontology: CL:0000125
Papers: Single-cell profiling of the developing mouse brain and spinal cord with split-pool barcoding. Science (New York, N.Y.) 2018 (PMID 29545511)
Tissue: Brain
Condition: normal

Marker genes (50):
- Adam12 (ADAM metallopeptidase domain 12): single-cell sequencing (PMID 29545511)
- Adamtsl1 (ADAMTS-like 1): single-cell sequencing (PMID 29545511)
- Afap1l2 (actin filament associated protein 1-like 2): single-cell sequencing (PMID 29545511)
- Apcdd1 (adenomatosis polyposis coli down-regulated 1): single-cell sequencing (PMID 29545511)
- Atp1a2 (ATPase, Na+/K+ transporting, alpha 2 polypeptide): single-cell sequencing (PMID 29545511)
- Bcar3 (breast cancer anti-estrogen resistance 3): single-cell sequencing (PMID 29545511)
- Bmp7 (bone morphogenetic protein 7): single-cell sequencing (PMID 29545511)
- Bnc2 (basonuclin zinc finger protein 2): single-cell sequencing (PMID 29545511)
- Col23a1 (collagen, type XXIII, alpha 1): single-cell sequencing (PMID 29545511)
- Col27a1 (collagen, type XXVII, alpha 1): single-cell sequencing (PMID 29545511)
- Col5a2 (collagen, type V, alpha 2): single-cell sequencing (PMID 29545511)
- Cpne8 (copine VIII): single-cell sequencing (PMID 29545511)
- Dennd2b (DENN domain containing 2B): reported as St5; single-cell sequencing (PMID 29545511)
- Fabp7 (fatty acid binding protein 7, brain): single-cell sequencing (PMID 29545511)
- Fat1 (FAT atypical cadherin 1): single-cell sequencing (PMID 29545511)
- Foxo1 (forkhead box O1): single-cell sequencing (PMID 29545511)
- Frzb (frizzled-related protein): single-cell sequencing (PMID 29545511)
- Gm10863 (predicted gene 10863): single-cell sequencing (PMID 29545511)
- Grin3a (glutamate receptor ionotropic, NMDA3A): single-cell sequencing (PMID 29545511)
- Gsap (gamma-secretase activating protein): single-cell sequencing (PMID 29545511)
- Igf1 (insulin-like growth factor 1): single-cell sequencing (PMID 29545511)
- Lama4 (laminin, alpha 4): single-cell sequencing (PMID 29545511)
- Lamc1 (laminin, gamma 1): single-cell sequencing (PMID 29545511)
- Lef1 (lymphoid enhancer binding factor 1): single-cell sequencing (PMID 29545511)
- Lhfp: single-cell sequencing (PMID 29545511)
- Lrig1 (leucine-rich repeats and immunoglobulin-like domains 1): single-cell sequencing (PMID 29545511)
- Mxi1 (MAX interactor 1, dimerization protein): single-cell sequencing (PMID 29545511)
- Mybpc1 (myosin binding protein C, slow-type): experiment (PMID 29545511); single-cell sequencing (PMID 29545511)
- Notch2 (notch 2): single-cell sequencing (PMID 29545511)
- Pde4b (phosphodiesterase 4B, cAMP specific): single-cell sequencing (PMID 29545511)
- Pgcka1 (PDCD10 and GCKIII kinases associated 1): single-cell sequencing (PMID 29545511)
- Phldb2 (pleckstrin homology like domain, family B, member 2): single-cell sequencing (PMID 29545511)
- Plce1 (phospholipase C, epsilon 1): single-cell sequencing (PMID 29545511)
- Plp1 (proteolipid protein (myelin) 1): single-cell sequencing (PMID 29545511)
- Prima1 (proline rich membrane anchor 1): single-cell sequencing (PMID 29545511)
- Ptn (pleiotrophin): single-cell sequencing (PMID 29545511)
- Ptpn13 (protein tyrosine phosphatase, non-receptor type 13): single-cell sequencing (PMID 29545511)
- Ror1 (receptor tyrosine kinase-like orphan receptor 1): single-cell sequencing (PMID 29545511)
- Rreb1 (ras responsive element binding protein 1): single-cell sequencing (PMID 29545511)
- Sash1 (SAM and SH3 domain containing 1): single-cell sequencing (PMID 29545511)
- Slc27a1 (solute carrier family 27 (fatty acid transporter), member 1): single-cell sequencing (PMID 29545511)
- Smoc1 (SPARC related modular calcium binding 1): single-cell sequencing (PMID 29545511)
- Sntb1 (syntrophin, basic 1): single-cell sequencing (PMID 29545511)
- Spata13 (spermatogenesis associated 13): single-cell sequencing (PMID 29545511)
- St6gal1 (beta galactoside alpha 2,6 sialyltransferase 1): single-cell sequencing (PMID 29545511)
- Stard13 (StAR related lipid transfer domain containing 13): single-cell sequencing (PMID 29545511)
- Tnfrsf19 (tumor necrosis factor receptor superfamily, member 19): single-cell sequencing (PMID 29545511)
- Usp54 (ubiquitin specific peptidase 54): single-cell sequencing (PMID 29545511)
- Yap1 (yes-associated protein 1): single-cell sequencing (PMID 29545511)
- Zbtb7c (zinc finger and BTB domain containing 7C): single-cell sequencing (PMID 29545511)
